Gene list: SRF_K562_hg19_2
Species: Homo sapiens
Database: Harmonizome dataset ENCODE Transcription Factor Binding Site Profiles
Set type: transcription factor binding site profile
Association: gene-transcription factor binding site profile associations by binding of transcription factor near transcription start site of gene in cell line
Measurement: transcription factor DNA-binding by ChIP-seq

Genes (935):
MRRF, ZNF614, MAPKAPK5-AS1, CFAP410, AGA, DPY19L4, ANKS1A, OXNAD1, AAR2, MRPL2, PINX1, USP42, RBSN, PCID2, PDLIM5, RASAL2, MIR4727, MRM3, PKNOX1, MPDU1, WDR74, U2SURP, ISY1-RAB43, KIAA0753, UPF2,
AK8, DNTTIP1, ARPC5, SUPV3L1, PSMB1, RAD51AP2, STX18, AIM2, SLC35F5, IPO11, TXNDC17, FLJ13224, LOC728175, ZC3HC1, WDR47, ZBTB40, CCDC12, HNRNPA1L2, CHMP1B, TMTC3, NOC4L, IGHMBP2, AURKA, ZNF93, KAT5,
ZFAND2A, GMEB2, DDX51, IFTAP, GP1BB, REX1BD, NPLOC4, ODR4, ADAT2, C9orf163, HIPK2, PSMD3, ACSF3, POMT1, SLC39A13, PALB2, RIC1, ZEB1, GHITM, SMIM19, RBBP5, C8orf33, RPL22, TOPBP1, MTFR2,
NFE2L2, EGR3, ZYX, RAB11B, EIPR1, OSGIN2, VPS25, NUDT19, JUNB, NOL10, BDP1, CTDP1, EEF1E1, ACTB, CCAR2, KRAS, MRPL16, TAF3, RNF166, DCLRE1B, ST7-OT4, RAB8B, RSRC1, C9orf78, EGR1,
NOLC1, NDUFB6, C1D, MRPS23, DPH1, CWC25, ARSK, ANXA11, TADA3, GALNT4, ZER1, PSMG4, MTX1, ECH1, CCNQ, PROKR1, DDR2, RPLP2, NMNAT1, SURF6, PIGU, RPRD1B, POLA1, DPY30, VKORC1L1,
MRPL44, CDC123, ZNF3, FOSB, TACO1, TUSC3, MYL6, DMBX1, TTC21A, OGFOD3, FLJ30679, GLRX3, HACE1, MED9, NCOR1, RPL29, RPL18, HEATR5A, SPHK2, GTF2H3, TMEM128, DCTN5, C3orf18, YBEY, CARF,
ZNF408, MRPS17, WDR24, TAF5L, STX16-NPEPL1, DGKH, GIN1, CEACAM19, PRPF31, SLC4A3, LINC00273, TYW2, MYL9, RBM18, LUC7L2, FBXW2, ANAPC10, VEZT, ZMIZ2, PFN1, SNHG7, PRRG2, TUG1, APIP, RSU1,
H3C1, ABITRAM, DRC8, SMG7, MAPKAPK2, LANCL2, EIF3H, RPL21P28, PURB, JMJD4, CPSF4, B9D2, CAPZB, MTCH1, TMEM164, MED20, RPS6KB2, C8G, IKZF2, RAPGEF6, PFAS, GORASP1, MEGF8, EOGT, CTC1,
MUS81, NUP153, CCNA2, DDAH1, SNORD54, IER2, RPL10, TBCE, NUP155, FOS, SRSF11, AP4B1, DCP1B, LRRC40, TRAPPC10, EIF2B3, ACYP2, PPM1B, NR1H2, FMC1, GSTP1, NDUFAF1, ELL2, MAPK14, SECISBP2,
BYSL, WAC, RRM1, NACC1, CCT8, LIPT2, HELQ, NOL12, PLA2G15, RPL37, CAP1, EME2, C1orf35, MTG2, SF3B6, EIF6, FLNA, SUPT7L, TSR3, RCE1, TCEA3, SEMA3G, NRAS, CPPED1, RPS8,
MRPL58, CLN5, YIPF5, TBC1D10B, MRPL30, SINHCAF, MIR4646, CCNL2, AARSD1, GABARAPL2, METTL15, REV3L, RPS15A, KBTBD4, ERLIN2, IRX5, TRAPPC2, PTER, MIR4657, NDC80, GRPEL2, MRPL40, MRPS34, SNRPA1, SYNJ2,
KLF7, WDR1, PPM1A, EIF2B1, EEF1AKMT1, VCL, RAC3, PRRT3, TPI1P2, HNRNPD, SPRR2C, TSHZ3, SPACA9, HNRNPF, CNOT7, PEX13, LOC100507564, TCEA1, PTGR3, LOC100289361, EIF2B2, LOC645513, INTS12, AQR, THBS3,
MZF1, BCL2L2, ABCE1, HMX3, RIF1, PTPN11, ABRACL, FGD6, SNRPC, TMEM222, AOPEP, TBXAS1, ZNHIT3, SEPTIN7P9, ALKBH3, LIMA1, SNX16, GCSH, DDX28, MIR663A, SLC30A10, POC1B-GALNT4, SENP5, DCAF10, DPH3,
GPATCH4, FBL, MTERF4, NDUFS1, TMEM25, FBXL9P, TPR, SNRPB2, YTHDF2, SSU72, PRDM4, BAP1, LDAH, HPF1, ANP32B, KDM8, DTWD1, SERP1, ZNF562, PCYT1A, PTOV1, THSD1P1, CENPW, RAB18, HMGXB3,
NMI, FOXRED1, PPP2R3B, LOC644961, SLC39A3, FGFR1OP2, ZNF547, TYW1B, RAB1A, ZSWIM4, TERC, STK16, SLC25A53, PABIR2, THUMPD1, CNN1, MIR4505, TRDMT1, ERMARD, NDOR1, PARP1, KCTD5, SEZ6, NOP9, DNAAF19,
SF3B5, NME1, PTPRCAP, HINT3, COA6, CBLL1, CHLSN, MRPL4, HSF2BP, MMADHC, ZFYVE28, REXO4, EEF1B2, CTNNBIP1, HEXD, PPIL4, LAS1L, CTSA, GEMIN7, MEIS1, CCNT2, PHF7, TLE3, H2AC12, H2BC12,
RAF1, VIL1, UQCC6, STAT5B, DYNLRB1, CSTF2T, THOC1, LTAP1, RUNDC1, ZNF837, COPS7B, STX16, SRF, RPN1, EIF1AD, ADSL, CCDC59, MICALL2, ZEB1-AS1, SMG8, TIGD6, PSCA, POU3F2, RNMT, NR2F1,
CIMAP1B, LOC100507577, EIF2A, IPO4, MNAT1, CENPP, MIR3648-1, POLR1F, MRPL55, KLHDC10, MRPL21, PABIR1, ENTPD5, SPTY2D1, FBXO7, ANKRD30BL, ZNF548, IQGAP1, GBP2, POLD1, VPS13D, KRT10-AS1, TMEM208, TMEM167B, USP30,
MRPS18C, TRIAP1, NOSIP, SAR1B, TRMT1, PRR14, APOBEC3B, EXOC2, GATC, FRA10AC1, ADPGK, KPTN, B4GALT1, ZNF165, SRRM1, ZNF721, MAGOHB, IRF3, CUL4A, NDUFA10, ZSWIM6, C14orf119, F2RL3, ZNF460, TSR2,
MTHFSD, RNU11, GPKOW, BCL2L12, SUN2, GLOD4, PEX14, EFTUD2, EMC4, P2RX2, ING4, GTF3C5, TRIP4, NPAS2, RSPH3, CNOT1, BLOC1S5-TXNDC5, GNAO1-AS1, POC1B, NLRP6, SEC16A, KLC4, MRPS15, ABCC5, VPS28,
OPA1, NME3, PDCD5, SIRT2, H4C1, CEP70, LINC01011, POP4, PIGG, EMP3, DSTYK, SNAP47, SNORA17A, FBXW5, CCDC86, ATAD3B, TRAF3IP2-AS1, TEFM, VPS18, ZNF26, BRIX1, SLC4A1AP, BROX, WDR12, KIF21A,
RWDD1, ATXN1, VPS72, ZNF426, BLOC1S5, IDH3B, CYP20A1, WDR36, NRIP1, IFT46, FKBP5, FBXW9, BRD3OS, GTF2H2C, MIR3687-1, TCIRG1, DYNC2I1, NFKBIB, ZNF701, NDC1, CYP46A1, NOL8, CMTR1, MLST8, GPHN,
LENG8, UBALD1, MED6, CLPTM1L, NUP42, PEMT, RBM15B, INTS14, PLOD1, AIDA, ACIN1, MCL1, SLC44A1, POLB, AP1G1, LRP12, FAM32A, ZNF252P-AS1, PHKA2, MYL12A, TBL3, SNORA7A, METTL4, HEMK1, SLC20A2,
SLTM, RLF, CEP290, VAMP4, RRP1B, RAB11A, GBE1, DNAJB12, ISY1, AIF1L, COX16, SF3A3, MIR1470, MIR3143, TEX2, NUDT5, OFD1, JMJD6, TOR1AIP1, MIB2, RBM28, FAM53C, SRPRA, TMA16, MPLKIP,
ZNF252P, DLD, MORC2, KCTD16, BRF2, TRAPPC2B, BUD23, ZNF35, LAMTOR5, MTOR, CSTF1, CTCF, ANAPC5, EDC4, MAP3K11, SLC35E1, HERPUD1, DDX11L2, SEPTIN7P2, PCF11, BMS1, RMDN3, LOC646626, MTMR9, TMBIM4,
SCAND1, PET117, AP3S2, USP14, KDM3A, RAD54L, RPIA, EMC7, C2CD5, CNN2, VWDE, SSBP1, NEURL2, RPL8, ABCB10, UFL1, GTF2H2C_2, USP20, TSHZ1, MBNL1, CDK11A, EID1, RANBP1, NDUFS7, RIMOC1,
RBM42, BATF2, MORC3, ORMDL3, S100PBP, ST7, DNAJC30, DHRS13, PGBD4, RRP1, FRG1BP, SEC22B, PWP1, HOMER1, PIKFYVE, DNAJC2, CIDECP1, ZNF644, C18ORF21, ATRIP, PUS10, PEX16, C17orf75, ATXN1L, AASDH,
FAM227B, SLC43A1, RPL23, CSNK1G2, CCNB1IP1, MIR4530, ZNF850, RANBP9, ZNF414, ZNF76, SNORA17B, DIP2A, BOD1, YEATS4, NFXL1, DAPK3, UBXN10, RPS20, ZNF391, LOC100287042, LOC100270746, ZNF181, RUFY3, RSF1, IPPK,
LMBRD2, TTI1, ZBTB45, NPHP1, TBP, UBAP2L, JRK, TBC1D22A, TMEM242, SHARPIN, ZNF268, SSNA1, BBOF1, TAF11, MFN2, VPS37A, ACTG1, GNPTG, CFL1, INO80, RNPS1, DCP1A, ARC, SNORA52, TCF7,
EGR4, SNORD55, TALDO1, EIF4EBP1, WFDC3, GTPBP10, LOC100507250, FKBPL, GRK6, DNAL4, E2F8, GINS3, PCNX3, PEX1, TYW1, HMGXB4, TBX18, ICE1, MED27, RAET1K, ELP1, SKP2, TOMM6, STX10, NR4A3,
DPY19L3, ZBTB7B, ZFPL1, MRPL39, DCTN6, MAF1, PIGL, LZIC, INTS13, SPATA13, NUBPL, CRNDE, SPTLC1, DHRS1, SBDSP1, DDX55, MAP3K14, SNORA21, PPIG, PSME3, DUSP5, PARN, CWF19L1, SKIC3, HDGF,
BMS1P4, CDK5RAP1, COX19, RPL21, TRMT44, RAD1, TRMT61B, CDK11B, SMG7-AS1, NIPA2, GSTCD, PPIA, HFM1, DCAF5, RPL32, METTL23, MAGOH, CCDC124, SNORD46, MIMS1, MRPS31, HIRA, MCM3AP, TARS3, CDCA5,
ARPC4, RPL38, GLB1L, TUFT1, DENND1A, CTU2, TNPO3, NDUFA5, YARS1, FASTKD4, MOB3C, MED23, ST7-AS1, FUBP3, TBC1D14, CTDSP1, EEF1E1-BLOC1S5, LOC100272217, SNX18, RANBP6, FANCD2, NDUFV1, BANF1, COPS4, IFT56,
WDR11, DUS2, PRM1, OTUD7B, RPL24, SUGCT, TPK1, SND1, NKAP, AURKAIP1, HIPK1, DYNC2H1, NME1-NME2, TSLIG3B, DYNLT2, BCL2L2-PABPN1, RAB11FIP1, TRAPPC12, TAOK3, ATP6V0B, GPAM, TMEM134, MIR2276, PTCD1, RALBP1,
GNG5, KLHL20, NUP107, FOSL1, PRSS27, TMEM91, METTL9, PSMB2, PPP1R37, ARPC4-TTLL3, DYNC2LI1, MITD1, RPP25L, TMEM203, MAPKAPK5, VCPKMT, THEM4, RAP2C, FBXL15, BCL10, DVL1, DIPK2A, SUCLG1, PGD, U2AF1,
TRMT2A, PDLIM7, EPPK1, RNF8, GLIPR2, ACOX3, ARHGAP1, ANAPC2, DHDDS, WDR13, GTF3C3, RPS7, ACTR3, RBM48, PSD, METTL25, DHPS, DXO, ATF1, KLHL21, KIF16B, AP2B1, NR2F6, FOSL2, AAMDC,
EMC3, URB2, TOP3B, TSN, WDR45B, DMAP1, NDUFS3, NFX1, USP16, SBDS, LOC100288842, IQCC, LACTB, DEGS1, ATAD3A, WIZ, PEX10, TCERG1, LINC01547, TPTEP1, PFKFB3, TFPT, ZNF579, LOC100288069, LOC728613,
ROCK1P1, SLX9, PDCL3, PEX3, LOC148413, MIF4GD, BBLN, MIR663B, RNH1, FAN1
